Organism: Homo sapiens
Source: Enrichr library DisGeNET
Set type: genes associated with a disease
Resource: https://www.disgenet.org

Genes (10):
- TGFBR3 (transforming growth factor beta receptor 3)
- COL3A1 (collagen type III alpha 1 chain)
- NAGA (alpha-N-acetylgalactosaminidase)
- MAPK10 (mitogen-activated protein kinase 10)
- SCN1A (sodium voltage-gated channel alpha subunit 1)
- ENG (endoglin)
- CHD2 (chromodomain helicase DNA binding protein 2)
- DNM1 (dynamin 1)
- HOXA1 (homeobox A1)
- GABRB3 (gamma-aminobutyric acid type A receptor subunit beta3)

Gene list: Abnormality of brainstem morphology
